Set: beta-alanine metabolic process (GO:0019482)
Species: Drosophila melanogaster
Database: FlyEnrichr library GO Biological Process GeneRIF Predicted zscore
Set type: genes predicted for the term from their co-expression with genes already linked to it

Genes (91):
- PKD (Protein Kinase D)
- Amph (Amphiphysin)
- wupA (wings up A)
- ninaC (neither inactivation nor afterpotential C)
- Spn42Dd (Serpin 42Dd)
- inaD (inactivation no afterpotential D)
- Oda (Ornithine decarboxylase antizyme)
- Apoltp (Apolipoprotein lipid transfer particle)
- SPE (Spatzle-Processing Enzyme)
- Eno (Enolase)
- repo (reversed polarity)
- unc-104 (uncoordinated-104)
- Ggamma1 (G protein gamma subunit 1)
- nwk (nervous wreck)
- Pph13 (PvuII-PstI homology 13)
- Sesn (Sestrin)
- Fbxl4 (F box and leucine-rich-repeat gene 4)
- Gba1b (Glucocerebrosidase 1b)
- Lpin (Lipin)
- bdl (borderless)
- wat (waterproof)
- cry (cryptochrome)
- up (upheld)
- b (black)
- stmA (stambha A)
- glob1 (globin 1)
- Iris (iris)
- Irk2 (Inwardly rectifying potassium channel 2)
- eas (easily shocked)
- Rim2 (Replication in mitochondria 2)
- ltl (larval translucida)
- if (inflated)
- Pcyt2 (Phosphocholine cytidylyltransferase 2)
- Arr2 (Arrestin 2)
- Pink1 (PTEN-induced putative kinase 1)
- Rh5 (Rhodopsin 5)
- ninaB (neither inactivation nor afterpotential B)
- Efr (ER GDP-fucose transporter)
- speck (speck)
- Gpdh1 (Glycerol-3-phosphate dehydrogenase 1)
- tau (tau)
- Desat1 (Desaturase 1)
- norpA (no receptor potential A)
- Aldh (Aldehyde dehydrogenase)
- HDAC6 (Histone deacetylase 6)
- Cds (CDP-diacylglycerol synthase)
- mxt (mextli)
- Cow (Carrier of Wingless)
- dsb (debris buster)
- t (tan)
- slgA (sluggish A)
- Csas (CMP-sialic acid synthase)
- retinin (retinin)
- e (ebony)
- betaTub97EF (beta-Tubulin at 97EF)
- mAcon1 (Mitochondrial aconitase 1)
- nSyb (neuronal Synaptobrevin)
- List (Lithium-inducible SLC6 transporter)
- ninaE (neither inactivation nor afterpotential E)
- wkd (whacked)
- modSP (modular serine protease)
- DNaseII (Deoxyribonuclease II)
- Adh (Alcohol dehydrogenase)
- pug (pugilist)
- RFeSP (Rieske iron-sulfur protein)
- Mlp84B (Muscle LIM protein at 84B)
- Pdh (Photoreceptor dehydrogenase)
- tsl (torso-like)
- anchor (anchor)
- Gk1 (Glycerol kinase 1)
- gzl (godzilla E3 ubiquitin protein ligase)
- comt (comatose)
- Dif (Dorsal-related immunity factor)
- CG17919 (uncharacterized protein)
- v (vermilion)
- Acsl (Acyl-CoA synthetase long-chain)
- Nha2 (Na[+]/H[+] hydrogen antiporter 2)
- tn (thin)
- Pdfr (Pigment-dispersing factor receptor)
- Loxl2 (Lysyl oxidase-like 2)
- Shal (Shaker cognate l)
- PGRP-LC (Peptidoglycan recognition protein LC)
- Idgf4 (Imaginal disc growth factor 4)
- Nep4 (Neprilysin 4)
- Treh (Trehalase)
- Tg (Transglutaminase)
- Nep3 (Neprilysin 3)
- Ncc69 (sodium chloride cotransporter 69)
- Tps1 (Trehalose-6-phosphate synthase 1)
- nec (necrotic)
- trp (transient receptor potential)
